# WDHD1 (WD repeat and HMG-box DNA binding protein 1)

Organism: Homo sapiens
Source: ChIP-Atlas target genes
Method: ChIP-seq peaks within 1 kb of the transcription start site, averaged over public experiments; at most 1,000 genes are listed

Genes ranked by mean peak score (6):
- MTRNR2L2 (MT-RNR2 like 2 (pseudogene))
- MTRNR2L8 (MT-RNR2 like 8 (pseudogene))
- RBBP8NL (RBBP8 N-terminal like)
- RGPD2 (RANBP2 like and GRIP domain containing 2)
- RGPD1 (RANBP2 like and GRIP domain containing 1)
- KAT2A (lysine acetyltransferase 2A)
